Organism: Homo sapiens
Source: miEAA, NPInter precursor

microRNAs (2):
- hsa-mir-206
- hsa-mir-122

microRNA set: NONHSAG003951
